# ICD10:M50

Organism: Homo sapiens
Source: DISEASES (Jensen lab), knowledge channel; confidence from 1 to 5

Genes annotated directly: confidence 5, MedlinePlus (13):
- MMP2 (matrix metallopeptidase 2)
- IL1A (interleukin 1 alpha)
- COL11A1 (collagen type XI alpha 1 chain)
- COL9A2 (collagen type IX alpha 2 chain)
- CILP (cartilage intermediate layer protein)
- COL9A3 (collagen type IX alpha 3 chain)
- ASPN (asporin)
- IGF1R (insulin like growth factor 1 receptor)
- ACAN (aggrecan)
- COL1A1 (collagen type I alpha 1 chain)
- MMP9 (matrix metallopeptidase 9)
- CYP27B1 (cytochrome P450 family 27 subfamily B member 1)
- THBS2 (thrombospondin 2)
